Organism: Candida albicans SC5314
Source: Gene Ontology annotations
Aspect: biological process
Evidence codes: IBA biological aspect of ancestor

Genes annotated directly (3):
- CAALFM_C110620WA (pseudouridine synthase): involved in, IBA
- NHP2 (snoRNA-binding protein): involved in, IBA
- NOP10 (snoRNP complex protein): involved in, IBA

GO term: snRNA pseudouridine synthesis
The intramolecular conversion of uridine to pseudouridine in an snRNA molecule.
Identifier: GO:0031120
Parent terms: is a pseudouridine synthesis; is a snRNA modification
